Organism: Sus scrofa
Source: Gene Ontology annotations
Aspect: biological process
Evidence codes: IEA electronic annotation

Genes annotated directly (1):
- CCN3 (cellular communication network factor 3): involved in, IEA

GO term: smooth muscle cell proliferation
The multiplication or reproduction of smooth muscle cells, resulting in the expansion of a cell population.
Identifier: GO:0048659
Synonyms: SMC proliferation
Parent terms: is a muscle cell proliferation
